Organism: Homo sapiens
Source: ChEA3, ReMap ChIP-seq library
Content: genes near the strongest ChIP-seq peaks of the factor, merged over experiments

Putative targets (1453):
TRAJ12 TRAJ11 TRAJ13 TRAJ10 TRAJ14 TRAJ9 TRAJ16 TRAJ7 TRAJ17 TRAJ6 TRAJ18 TRAJ19 TRAJ5 TRAJ20 TRAJ4 TRAJ21 TRAJ3 TRAJ2 TRAJ1 TRAJ22 TRAC TRAJ23 TRAJ24 TRAJ25 TRAJ26
TRAJ27 TRAJ28 TRAJ29 LINC02332 TRAJ30 TRAJ31 TRAJ32 TRAJ33 MIR661 TRAJ34 TRAJ35 TRAJ36 MIR33B MIR6777 TRAJ37 SREBF1 SLC34A3 PHF19 TRAJ38 TRAJ39 TUBB4B RNF224 CYSRT1 CIRBP RNF208
TRAJ40 MIDN CIMIP2A TRAJ41 IFITM5 TCEA2 SOX18 TRAJ42 PGGHG ATP5F1D TCF7 MIR6813 RPS6KB2 TRAJ43 PPP1CA CIRBP-AS1 CARNS1 STPG3 IFITM2 TRAJ44 MYO1G RNF223 CBARP RPS6KB2-AS1 MAP3K14-AS1
TMC6 TRAJ45 GRK2 TMC8 STPG3-AS1 ANKRD13D FBXL16 TBC1D10C FKBP2 TRAJ46 RGS19 PTPRCAP OPRL1 VEGFB DUS1L METRN SNORA9 TRAJ47 MKNK2 PSD NELFB MGAT4B FBXL15 SNHG15 IFITM1
DNAJC4 SQSTM1 MIR4492 IL40 ANTKMT DNLZ PPP1R14B BAIAP3 NOL3 PAGR1 CD151 HSF4 FAM174C MVP CORO1B CRACR2B TRPT1 TSR3 GNPTG PRRT2 NUDT22 VAMP2 KLF6 PER1 WDR24
TRADD ANKRD13B RFNG GIT1 POLR2L FBXL8 TRAJ48 TSPAN4 MIR3188 CUEDC2 SPATA32 TNFRSF4 JUND NDOR1 GPS1 TMEM203 PNPLA2 HAGHL CCDC78 SEMA3B-AS1 NLRP6 SEMA3B CARD9 TNFRSF13C TRAJ49
TNFRSF18 JMJD8 LKAAEAR1 SBF1 FASN PLCB3 TSSC4 PLEC TPRN ZBTB7B ADGRE5 CDT1 MIR146B RNU6-1238P SNORD118 MAZ MIR4638 MIR378I TRIM41 MIR6090 UPK2 STUB1 TRAJ50 SCO2 TMEM107
BCL9L ARHGAP45 CABP4 TMEM134 GPR152 ADM2 MIR1229 NEAT1 IL2RA TYMP MIR612 SNORA52 MATCAP1 UCKL1 MIR1227 PIDD1 RPLP2 RHBDL1 UCKL1-AS1 MIR6789 C20orf204 AIP SF3A2 CIMAP1B MRPS34
EME2 NME3 PLEKHJ1 FSCN2 RAC2 CCM2 ACTG1 MIR6872 MMP25 MAPKAPK3 DPM2 CISH MIR6883 RHOT2 IGFLR1 DCXR SSTR3 FIBP APRT B3GNT9 AMH ITGB2-AS1 MIR4321 CCDC85B MIOX
MIR6731 MALAT1 RN7SL363P PIP5KL1 CTSW ZFP36 NCAPH2 NUBP2 H4C11 MIR6752 MIR4530 LMF2 BICDL2 PIEZO1 H2BC14 H2AC14 SHISA8 PSENEN ARID5A TEKTIP1 EHD1 H4C12 EFEMP2 U2AF1L4 BORCS6
LENEP FURIN TRAJ52 IQCN SSH3 PLEKHG2 RNVU1-32 CHRNB1 GPR68 RNU7-1 PTPN6 C12orf57 SLC25A22 MIR6782 IZUMO4 ATXN7L3 PANO1 DYNLT4 POLR2E ST6GALNAC4 LTBP3 NHERF1 BTBD19 MIR3615 MOB3A
ZNRD2-DT ZNRD2 OAZ1 H3C10 P4HB JSRP1 ZSWIM8 WDR90 MIR192 PCBP1-AS1 FAM89B RAC3 MIR194-2 IRF1 SDF4 LIN37 FMNL1 B3GALT6 ZGPAT CORO6 ARFRP1 EXOC3L1 LTC4S STAT5A TRIM7
H2BC15 TNFRSF6B SNORD96A PTK6 MIR4722 LINC01841 INTS11 CPTP H2AC15 EHBP1L1 CTU2 RNF166 SPON2 PRR7 MIR6822 STAB1 PRR7-AS1 ST6GALNAC6 MT-TG MT-ND3 MIR194-2HG MT-TR MT-ND4L MT-CO3 H2AC13
MT-ND4 ZNF512B TRAF1 FLNA MIR4505 ABCA7 MT-ATP6 MT-ATP8 MT-TK MIR4513 MIR4688 SUSD3 LMAN1L MT-CO2 MT-TD MT-TS1 H2BC13 SRMS CHCHD1 ARHGDIA MIR4673 PLK3 IFITM3 MT-TH MT-TS2
ZSWIM8-AS1 MT-CO1 MT-TY MT-TL2 MT-TC FNDC11 MT-TN MT-TA MT-ND5 MT-TW RN7SL688P SCYL1 SNORD95 MDK CTBP1-AS PGAM1 RRP12 TAS1R3 ERF MT-ND2 MT-TM MT-TQ MT-TI EMD MIR6727
HCFC1R1 MIR647 MT-ND1 THOC6 FGF11 MT-TL1 PPP1R27 E2F4 SELENOO LINC01816 LSMEM2 CEND1 C3orf18 MRPL12 MIR3918 CIC MIRLET7BHG PRR34-AS1 PRR34 DDX39A MMP25-AS1 CFL1 CXCR5 CASTOR1 FLAD1
FES KMT2B FOSL1 TUBGCP6 ACAP3 BTBD2 PPM1M CNN2 MT-RNR2 MCRIP2 REXO1 MT-TV ISG20 LSM4 KLHDC7B HDAC10 METTL26 MT-ND6 MCRIP1 SLC33A2 DDIT4-AS1 MT-TE OSM MT-CYB MIR1914
CENPX RHOF TWF2 TNFRSF1A PUSL1 TBKBP1 LRRC45 RNU6-2 STAT5B BRICD5 FERMT3 CYC1 TMEM259 RPL10 ITGB2 UNC13D LINC01089 NAT9 CASKIN1 MT-RNR1 OGFR MT-TF ZNF276 OGFR-AS1 VPS9D1
SLC38A12 SLC25A10 LINC00899 MAF1 SETD1B HEMK1 AKT1 CENPM DIDO1 VPS9D1-AS1 GFER NOXO1 SYNGR2 SLAMF1 GID8 MIR6728 PGP PNKD AAMP MT-TT DDIT4 KLF16 CDK9 SYNGR3 CHRM4
MLST8 MIR3960 MT-TP TMEM102 SH2D3C PEAK3 TRAJ53 ATN1 ZBTB7A GPT RNU6-933P CLDN6 MIR155 SURF2 SURF1 GSK3A MIR6513 ENO1-AS1 CSRNP1 CHMP2A MUS81 RECQL4 WDR6 LRRC14 ENO1
WDR97 MIR6787 LINC02354 MIR6750 MIR23A CSK MIR27A LINC01891 C10orf95-AS1 MIR24-2 TRABD2A SHARPIN RNU4-25P COL9A3 MIR425 MIR6807 MIR4316 TMSB10 RN7SL391P NDUFAF3 CETP P2RY11 MIR4632 WBP2 ITPKB-IT1
RPL18 FLII MIR191 SPHK2 MIR6786 SNORD105B DBP SLC16A3 GLB1L STK16 NTN3 MIR6808 NFKB2 IKZF1 SAMD14 FTL SPSB3 CD5 TAPBPL ITGB7 CD27-AS1 SNORD105 TRAJ54 MAN1B1 MAN1B1-DT
PCBP1 H2AX SNORA70 TNFRSF12A UBE2M FNBP1 PPAN MED29 MZF1-AS1 PPAN-P2RY11 CCR7 IL32 TBL3 RACK1 PAF1 MRGBP C1QTNF6 TBC1D24 EFNA2 PHPT1 MIR6768 CARHSP1 GPBAR1 MIR7848 CRIP1
RASSF1 ZMYND10-AS1 NR4A1 MIR4258 MIEF2 KCNK7 NUDT14 DALRD3 ZBTB42 TRIM28 MAMDC4 LINGO3 CLEC2D MIR33A HSPB6 E4F1 GPAA1 PROSER3 BCL11B WFIKKN1 C10orf95 MAPK12 RN7SL525P TEDC1 PYGM
RASSF1-AS1 HDAC7 SNORD36C UBC JAML FLT3LG BTG2 ZMYND10 BTG2-DT MIR1909 MAN2A2 TBC1D17 AJM1 CKS1B SNORD36A C2CD2L IGFALS SLCO4A1-AS1 PNKP RNU5E-6P ABHD15 SHC1 AKT1S1 TEDC2 SNORD36B
CYB561D2 UBTF DPP7 HIC1 NPRL2 TMSB4X PLEKHF1 ZNHIT2 MIR6847 PPP1R9B LAG3 SIPA1 TIGAR CD68 MIR3620 POFUT4 MIR5188 SNORA67 ANGPTL6 ITPKB-AS1 MIR4690 TM7SF2 SNORD10 NFATC1 GARIN4
GPX4 SNORD24 LINC01962 EDF1 ISYNA1 DCST2 RN7SL380P DCST1 RNU6-304P SPATA2L SNORA48 EXOSC4 TRABD TLCD1 SLCO4A1 LIME1 CRIP2 ABHD17A RNF151 SACK1E ASIC3 TMUB2 CD27 CCND2-AS1 SLC17A9
SNORD22 ELMO3 PTOV1-AS2 FPGS TUBA4B CIAO3 TOR4A ABHD14A-ACY1 SNORD30 PCNX3 ASB16-AS1 MAP3K11 EIF4A1 LRRC24 PCBP4 CD81-AS1 SNORD28 RN7SL174P CD4 NEK8 MIR6855 SNORD27 MPDU1 SNORD26 RPL7A
MIR1225 NPB SNORD25 MED22 UAP1L1 EEIG1 TLR9 MIR200CHG TRPM5 SNHG1 MINCR TP53I13 BCL2L12 MIR4749 LINC01353 SLC3A2 AHNAK ABHD14A ARF1 RHOH MIR5684 IRF3 PITPNM1 SNORA78 ZBTB45
TNFAIP3 SAMD10 SNHG9 PPP4C VPS28 RPS2 CPLX3 TBX21 NSMCE1 MRPS7 SLC4A2 TMEM115 TRAF4 GGA3 MIR200C NAB2 MIR6749 MLF2 MRPL49 SNORD4B ECSCR CDK5 GLI4 JUNB EIF3G
HNRNPF SNORD42A MIB2 NECAB3 WDR74 RNU2-2 C1orf35 FAU MIR6893 APC2 ANKZF1 ATG9A HMBS NEMP1 RNU1-125P UCP2 MIR141 AGAP2 MIR4750 ATP8B3 SNORD4A BEST4 TONSL-AS1 SLC16A13 MAFA
CXXC5 RPL13A BAX CCND2 ADAM8 IRF4 MIF4GD TMBIM1 BCL6B NDST2 GRINA ALYREF HES7 ANAPC11 ACY1 SAPCD2 ABHD14B H3C4 DUSP2 CD2 ARHGAP4 TUSC2 NAA10 H4C4 SSNA1
PTOV1-AS1 MIR212 ADSS1 PIH1D1 RN7SKP150 SELPLG PRPF6 ANAPC2 ALDH16A1 GPR137 LINC01547 C8orf82 TONSL SNORA64 SLX9 SEPTIN1 DPAGT1 ZNF48 MIR132 SNORD42B SH3BP1 H2AC7 CLDN9 MIR328 SLC2A4RG
PSTPIP1 PTMS RENBP H2BC7 ABCB6 SAP25 CCND3 TBX6 STX5 UQCC5 SNORD32A PCYT2 MIR499A GAPDH SLC39A4 TAF8 DENND2D PTOV1 SNORA10 TSPAN31 DAD1 SNORD33 FREY1 ACTL10 MIR6881
MAPK11 TAFAZZIN SNORD34 MIR4489 CTRL RN7SL600P SNORD35A PIM3 UBE2I SIVA1 MIR4738 CD81 RPL23A TRAJ56 CD69 RPS15 CXXC5-AS1 UNK CDC42BPG DNASE1L1 TNFRSF1B RASGRP2 NPDC1 MIR497HG MIR7846
AVPR2 SURF4 TMEM250 GIGYF1 FAM78A NLRC5 RN7SL473P IFRD2 KIF22 SPAG7 GATD1 MRPL55 DUSP7 UBALD2 STKLD1 TRIM46 DNASE1L2 KRTCAP2 H3-3B LAT SLC25A47 RNF126 CDCA3 USP5 MIR6864
NEURL4 EXOSC1 DVL1 MMP23B MICOS13 SEC16A MIR6865 HSD11B1L FBXO24 ZDHHC16 E2F1 AURKB SENP3-EIF4A1 GPS2 ADAMTSL4-AS1 GALK1 RAB34 RNF44 C9orf163 ZNF747 H4C5 CDK2AP2 SENP3 ACAP1 MRPL28
PDXP GIMAP5 MIR4292 MIR497 LRCH4 MIR1199 MARCHF9 TAMALIN PRMT1 ENTPD2 KIFC2 MIR6821 ZFTRAF1 CCDC12 SKI REC8 NT5DC2 SPEM2 PTTG1IP AEN CPSF1 MIR195 RN7SL523P ZBTB32 H1-5
DBN1 ABCB9 RUNX3 H2AC16 SNAPC4 PKN1 WNT4 MIR4666A GNB3 PPP1R16A TRAJ57 TAX1BP3 GNB2 MISP3 EMC6 AMIGO3 PPM1N CHI3L2 SLC7A6 CDK4 EDEM1 CCDC97 NBEAL2 SARAF ALDOA
SNORD3J PSMB10 CLCF1 ZNF768 BUD31 FOXH1 ENO3 MARS1 TECR ENO2 SOX15 PFN1 BBC3 PDAP1 C19orf67 CA11 SLC16A11 SLC25A11 ARL16 RPS11 RNF187 SOX12 FASTK ARL6IP4 C20orf144
TNFSF13 GRIN3B MIR6747 RNF167 EEF1G FAAP100 SNAI3 ERCC1 H3C11 PYGO2 TRAF7 RAB8A MIR6775 MIR3619 RNU6-487P SNHG19 MIR155HG ASTL MIR4736 C1QTNF12 RNU6-1149P ARL4C SNORD60 RHOG KCTD11
HYAL2 TAGLN MYL11 YPEL3 RTN2 CDHR2 HGS SMG9 LEPROTL1 MIR3190 FUT7 ANKRD44 KCNC3 MIR7155 CLECL1 ANKRD44-IT1 RNU5B-4P LLGL1 KISS1R H4C13 NDUFB10 CCDC88B CAPN10-DT BGLAP CAPN10
PHF23 HNRNPL IRF9 ARHGAP9 NFKBID VAMP1 ZNF598 ABCA2 EML3 SNORD35B SCAMP4 SLC9A3-AS1 HCST NAA80 NPW HYAL3 ADAT3 LINC01730 ABHD8 DDA1 LINC01970 RNU6-118P FKRP HCFC1-AS1 TBC1D10B
ROM1 SCARNA12 IMPDH2 CXorf65 POLM CARD19 RNF213 STRN4 MIR1226 H2BC8 RNA5SP383 TMEM88 H2AC8 MCL1 PRSS53 IL7R DVL2 GABARAP TRIM47 PPIF ZNF526 LINC02908 DEDD2 SAMD1 ZNF771
MAP3K6 ARID3A ALOXE3 HCFC1 AGAP2-AS1 MYL6B TMEM129 SIRT7 TACC3 RALGDS CYB5D1 MIR6751 C10orf105 TMEM187 BACC1 MIR142 ZNF764 ICOS BCL6 NOP14-AS1 SLC75A1 MIR6757 C11orf68 TMUB1 SIGIRR
MIR345 TUT1 PPDPF RN7SL385P PSME2 ARRB2 TCAP P3H3 VKORC1 RPS16 DRAP1 NAPSA RBM38 RAD9A MYL6 ZC3HAV1 TRAJ58 DCST1-AS1 H2BC26 TRAF2 RNF31 SUPT5H MTA2 ZMIZ2 MPZL3
P4HTM GMPPB RPL36 MUC1 H2AC25 DMPK CCDC57 MGAT1 SLC25A29 B3GAT3 PRDX2 SLC35G6 PPP1R3E BCL2L2-PABPN1 UNKL BCOR FOXO4 CRTC2 MIR6838 NR1D1 FAAP20 TMEM95 ATG16L2 NXF1 NR1H2
MIR6726 DNAJC18 R3HDM4 SLC17A7 MIR639 PNMT EIF5A TSPOAP1 ZNF696 DNAJB1 PDE4A SLC68A1 RNU6-761P KCNN4 REM2 MIR21 MIR7703 UNC45A IFI35 RSPH9 SCAF1 NR1H3 MYH9 MZF1 CCDC106
PEX16 NANOS3 GARIN3 ABHD15-AS1 TNIP1 SPACA4 RTEL1-TNFRSF6B SDF2L1 SH3BGRL3 CYFIP2 ZNF581 ZNF580 EMC9 MIR3202-1 HSD17B1 GLI1 MIR6737 PRRG2 LINC02390 MAFG MIR5787 MILIP FCN3 ACBD4 TMEM86B
RPL3L SMAD3 ACP2 SH2B3 PLCD3 JAG2 DMWD UFSP1 RN7SL513P PRKD2 UQCC4 SPEM1 MIR6076 MIR1205 IER2 PIK3IP1-DT STX10 PIK3IP1 HOMEZ MIR1181 H3C6 RTEL1 FOSB IPO4 STMN3
RIN1 MIR92B MIR6804 BRMS1 MIR150 DCDC2B DENND4B SRRT CD164L2 SH3BP2 TAGAP MIR616 IL12RB2 H2BC6 CDC25B CD6 CYBC1 CENPB H4C6 DDIT3 CD40LG RN7SL619P IQCC BCL2L2 MIR6849
RN7SL219P MBD6 RRAS ORAI2 AGAP3 B4GAT1 GPR3 LINC00892 PBXIP1 PAQR6 MIR1234 RNASEK-C17orf49 GPR162 ITGAL COL7A1 GP1BA MAP3K12 LIF MIRLET7G MIR3175 IL2RG H3C7 BCKDK VAMP5 TRAPPC3
CDC37 H2BC9 RN7SL402P MIR4269 ANKMY1 TRMT61A RASA3 ANO8 ELP5 OVCA2 RNASEK LBX2-AS1 ADAM15 FGFRL1 GTPBP3 STIM1 PRKCQ-AS1 PCOLCE MIR6829 GUK1 EVA1B PCOLCE-AS1 LINC01686 PRKCQ FGF22
ALOX12-AS1 CFAP410 LBX2 COASY MC1R MAP7D1 TSPOAP1-AS1 H4C7 RNU6-1262P LGALS1 MIR6758 FTH1 H1-3 LRP10 CXCR4 CCDC116 MIR4420 PGS1 SSBP4 TMEM91 MIR6514 TRAJ59 ARL8A OGFOD2 MIR301B
MIR5088 F12 SLAMF7 KCNA2 PTGER4 MIR6784 TARBP2 TMEM223 SEMA4A C19orf25 HDDC3 CTDNEP1 LCAT PLA2G15 MIR130B SNORD38A MED7 PELP1 PSME1 MSL1 MIR324 GPR107 SLBP CREB3L4 CSNK1D
PTP4A2 ABCB8 GNAI2 TPI1 RN7SL684P CD7 MIR26B MIR4687 YDJC RNU7-61P SIT1 USP3 ZBTB4 CD52 RN7SKP193 SF1 TNFSF12-TNFSF13 VASP TNNT3 ARPC1B PROCA1 GIMAP1-GIMAP5 IFFO1 POLR2A CHMP6
CCDC107 CLBA1 CCDC28B RN7SL470P TYROBP MIR6802 LARGE2 RARG GANAB HYAL1 MIR6748 LINC02255 TNFSF12 GIMAP1 NKPD1 PALM3 PMF1 UBXN11 GPR132 PMF1-BGLAP SYCE3 NFKBIA SLC39A1 PCGF1 SMCR5
MIR4645 MIR7109 ZNF784 CHIT1 MIR4479 GNGT2 RNPEPL1 PHB2 POLR3GL SLC35B2 ZNF646 IRF2BPL ANKRD34A MAD2L1BP MIR6882 ZNF668 NOTCH1 IFFO2 PABPN1 TTC31 CCDC142 EMG1 RGS16 CHRNE TLX2
EIF3I NRSN2 CHD2

Transcription factor: MAF (MAF bZIP transcription factor)
